positive regulation of brown fat cell differentiation
Sus scrofa, Gene Ontology annotations

Any process that increases the rate, frequency, or extent of brown fat cell differentiation. Brown fat cell differentiation is the process in which a relatively unspecialized cell acquires specialized features of a brown adipocyte, an animal connective tissue cell involved in adaptive thermogenesis. Brown adipocytes contain multiple small droplets of triglycerides and a high number of mitochondria.

Identifier: GO:0090336
Parent terms: is a positive regulation of fat cell differentiation; is a regulation of brown fat cell differentiation
Regulates: positively regulates brown fat cell differentiation
Aspect: biological process
Evidence codes: IBA biological aspect of ancestor; IEA electronic annotation

Genes annotated directly (1):
- METRNL (meteorin like, glial cell differentiation regulator): involved in, IBA

Genes annotated directly: involved in, IEA (7):
LOC102165761, CBX4, PIM1, ZBTB7B, BMP7, VSTM2A, PTGS2
